Organism: Escherichia coli K-12
Source: Gene Ontology annotations
Aspect: cellular component
Evidence codes: IBA biological aspect of ancestor; IPI physical interaction

Genes annotated directly (2):
- dnaG (DNA primase): part of, IPI PMID:14557266; IBA
- dnaB (replicative DNA helicase): part of, IPI PMID:14557266; IBA

GO term: DnaB-DnaG complex
A protein complex containing homohexameric DnaB helicase, and DnaG (a primase). Facilitates the unwinding of double-stranded DNA and the synthesis of RNA primer sequences during DNA replication and repair in Prokaryotes.
Identifier: GO:1990156
Parent terms: is a DNA helicase complex; part of core primosome complex
